Organism: Homo sapiens
Source: miEAA, NPInter mature

microRNAs (24):
- hsa-miR-670-5p
- hsa-miR-378a-5p
- hsa-miR-449b-3p
- hsa-miR-6504-3p
- hsa-miR-22-3p
- hsa-miR-378d
- hsa-miR-422a
- hsa-miR-199b-5p
- hsa-miR-199a-5p
- hsa-miR-378f
- hsa-miR-3064-3p
- hsa-miR-140-3p
- hsa-miR-34a-3p
- hsa-miR-378i
- hsa-miR-296-3p
- hsa-miR-615-3p
- hsa-miR-378c
- hsa-miR-34c-5p
- hsa-miR-378b
- hsa-miR-205-5p
- hsa-miR-378e
- hsa-miR-378h
- hsa-miR-937-3p
- hsa-miR-449a

microRNA set: CUEDC1
